Organism: Homo sapiens
Source: CellMarker 2.0
Tissue: Skin
Condition: normal

Marker genes (7):
- FOXP3 (forkhead box P3): experiment (PMID 33963011, 34103353)
- CD4 (CD4 molecule): experiment (PMID 33963011)
- IL2RA (interleukin 2 receptor subunit alpha): experiment (PMID 33963011)
- CD3E (CD3 epsilon subunit of T-cell receptor complex): experiment (PMID 33963011)
- CD8B (CD8 subunit beta): experiment (PMID 33963011)
- CD8A (CD8 subunit alpha): experiment (PMID 33963011)
- CTLA4 (cytotoxic T-lymphocyte associated protein 4): experiment (PMID 33963011)

Cell type: Regulatory T(Treg) cell, Skin
Cell Ontology: CL:0000815
Papers: Predicting anti-PD-1 responders in malignant melanoma from the frequency of S100A9+ monocytes in the blood. Journal for immunotherapy of cancer 2021 (PMID 33963011) | Heterogeneity in tertiary lymphoid structure B-cells correlates with patient survival in metastatic melanoma. Journal for immunotherapy of cancer 2021 (PMID 34103353)
